Organism: Candida tropicalis MYA-3404
Source: Gene Ontology annotations
Aspect: biological process
Evidence codes: IEA electronic annotation

Genes annotated directly (3):
- CTRG_02046 (uncharacterized protein): acts upstream of or within, IEA
- CTRG_02912 (uncharacterized protein): acts upstream of or within, IEA
- MRS2 (Mrs2p): acts upstream of or within, IEA

GO term: magnesium ion transport
The directed movement of magnesium (Mg) ions into, out of or within a cell, or between cells, by means of some agent such as a transporter or pore.
Identifier: GO:0015693
Parent terms: is a metal ion transport
